Organism: Mus musculus
Source: miEAA, miRBase Seed family mature

microRNAs (1):
- mmu-miR-101a-5p

microRNA set: CAGUUAU
